Organism: Macaca mulatta
Source: Gene Ontology annotations
Aspect: molecular function
Evidence codes: IBA biological aspect of ancestor; IEA electronic annotation

Genes annotated directly (3):
- STEAP2 (STEAP2 metalloreductase): enables, IBA; IEA
- STEAP4 (STEAP4 metalloreductase): enables, IBA; IEA
- STEAP3 (STEAP3 metalloreductase): enables, IBA; IEA

GO term: ferric-chelate reductase (NADPH) activity
Catalysis of the reaction: 2 a Fe(II)-siderophore + NADP+ + H+ = 2 a Fe(III)-siderophore + NADPH.
Identifier: GO:0052851
Synonyms: ferric reductase, NADPH-dependent activity
Parent terms: is a ferric-chelate reductase activity
